# extrinsic component of mitochondrial outer membrane (GO:0031315)

Organism: Rattus norvegicus
Source: miEAA, GO Annotations indirect mature

microRNAs (1):
rno-miR-378a-3p
